positive regulation of mitochondrial membrane permeability involved in apoptotic process
Canis lupus familiaris, Gene Ontology annotations

Any positive regulation of mitochondrial membrane permeability that is involved in apoptotic process.

Identifier: GO:1902110
Synonyms: positive regulation of mitochondrial membrane permeability involved in apoptotic cell death; positive regulation of mitochondrial membrane permeability involved in apoptotic programmed cell death; positive regulation of mitochondrial membrane permeability involved in programmed cell death by apoptosis; positive regulation of transport across mitochondrial membrane involved in apoptotic cell death; positive regulation of transport across mitochondrial membrane involved in apoptotic process; positive regulation of transport across mitochondrial membrane involved in apoptotic programmed cell death
Parent terms: is a regulation of mitochondrial membrane permeability involved in apoptotic process; is a mitochondrial outer membrane permeabilization involved in programmed cell death
Child terms with annotated genes: mitochondrial outer membrane permeabilization (5)
Aspect: biological process
Evidence codes: IBA biological aspect of ancestor; IEA electronic annotation

Genes annotated directly (2):
- STPG1 (sperm tail PG-rich repeat containing 1): involved in, IBA; IEA
- ATF2 (activating transcription factor 2): involved in, IEA

Further genes annotated to more specific terms (5):
BNIP3, BNIP3L, A0A8I3PVH6, A0A8I3MHY8, BLOC1S2
